Organism: Caenorhabditis elegans
Source: WormEnrichr library GO Biological Process GeneRIF Predicted zscore
Set type: genes predicted for the term from their co-expression with genes already linked to it

Genes (200):
aex-3, afd-1, ajm-1, alg-1, apb-1, apl-1, arrd-25, asd-2, atf-2, atf-6, atgp-1, attf-4, B0198.3, B0353.1, bam-2, bed-2, blmp-1, C02B10.3, C05A9.2, C06B8.7, C11E4.6, C16H3.3, C17H11.6, C35E7.4, cbp-1,
cdh-9, ceh-20, cey-1, chd-7, chts-1, crb-1, cst-1, cwn-2, daf-19, ddr-1, ddr-2, dep-1, dgn-1, din-1, dip-2, dlg-1, dmd-6, dpy-21, dpy-22, dpy-27, dsh-1, dys-1, ebax-1, efn-2, egl-30,
egl-44, elt-3, ephx-1, F07C6.4, F10G8.8, F11D5.1, F14B4.1, F14B8.5, F20C5.6, F26F12.3, F33G12.6, F43B10.1, F46H5.4, F47G4.4, F52G3.1, F53B3.5, F54E4.3, F57A8.1, F57G12.1, faxc-1, flcn-1, fln-2, fmil-1, frm-2, frm-3,
frm-5.1, frm-7, ftt-2, gei-4, gid-2, gpb-1, grdn-1, ham-2, his-71, hlb-1, hlh-30, hpk-1, iff-2, igcm-3, inx-1, inx-5, jac-1, jmjd-3.1, jph-1, K09F5.6, kal-1, kin-20, klc-2, ldb-1, let-19,
let-526, let-60, lin-1, lin-17, lin-59, lit-1, lrch-1, lron-11, M03D4.4, madd-2, magu-2, mec-8, mig-10, mig-15, mig-38, mig-6, miz-1, myrf-2, ncam-1, ncx-3, nhr-25, nlr-1, nsy-1, nsy-4, osg-1,
pac-1, pat-9, pes-4, pha-4, plx-2, pmk-3, pptr-1, pqn-41, pros-1, ptp-1, ptp-3, ptrn-1, R03H10.2, R04E5.8, R148.5, rgl-1, rho-1, rig-1, rig-3, rrc-1, rsbp-1, rsf-1, sax-3, scd-1, sdn-1,
sem-4, set-19, shn-1, sma-9, smp-1, somi-1, spc-1, spv-1, sup-12, sup-37, syd-2, syd-9, syg-2, T09B4.5, T14B1.1, T19C3.4, T28D6.4, tag-196, tag-278, tlp-1, tmc-2, tmem-184, toca-1, toe-4, tsp-14,
tsp-17, ttbk-7, ttx-1, ttyh-1, unc-112, unc-115, unc-44, unc-53, unc-6, unc-70, unc-73, unc-83, unc-84, vab-23, vab-3, W03G11.4, W06H8.6, wrk-1, Y64G10A.7, Y67D8C.9, zag-1, zfh-2, zfp-1, ZK287.1, zoo-1

Set: regulation of transcription regulatory region DNA binding (GO:2000677)
